# increased cellular glutamate level

Organism: Schizosaccharomyces pombe
Source: PomBase single-locus phenotype annotations

A cell phenotype observed in the vegetative growth phase of the life cycle in which the amount of L-glutamate measured in a cell is higher than normal.

Genes whose perturbation gives this phenotype (1):
- bhd1 (folliculin bhd1): bhd1delta (deletion, Substance quantification) PMID:17556368

Further genes annotated to more specific terms (1):
- vma1 (V-type ATPase V1 domain-containing subunit A)

Identifier: FYPO:0001568
Synonyms: increased cellular glutamate level during vegetative growth; increased cellular L-glutamate level
Parent terms: is a increased level of substance in cell during vegetative growth
Child terms with annotated genes: increased vacuolar glutamate level (1)
